Organism: Rattus norvegicus
Source: Gene Ontology annotations
Aspect: biological process
Evidence codes: ISO sequence orthology; ISS sequence or structural similarity

Genes annotated directly (1):
- Myc (MYC proto-oncogene, bHLH transcription factor): involved in, ISS; ISO

GO term: positive regulation of metanephric cap mesenchymal cell proliferation
Any process that increases the frequency, rate, or extent of metanephric cap mesenchymal cell proliferation. Metanephric cap mesenchymal cell proliferation is the multiplication or reproduction of metanephric cap mesenchymal cells, resulting in the expansion of the cell population. A metanephric cap mesenchymal cell is a mesenchymal cell that has condensed with other mesenchymal cells surrounding the ureteric bud tip.
Identifier: GO:0090096
Parent terms: is a positive regulation of mesenchymal cell proliferation; is a regulation of metanephric cap mesenchymal cell proliferation; is a positive regulation of kidney development; is a positive regulation of cell proliferation involved in kidney development
Regulates: positively regulates metanephric cap mesenchymal cell proliferation involved in metanephros development
